GO0043523 regulation of neuron apoptotic process
Rattus norvegicus, miEAA, miRWalk GO mature

microRNAs (9):
rno-let-7d-5p rno-miR-124-3p rno-miR-134-5p rno-miR-30a-5p rno-miR-30b-5p rno-miR-30c-5p rno-miR-30d-5p rno-miR-30e-5p rno-miR-376b-5p
